Organism: Pseudomonas aeruginosa PAO1
Source: Gene Ontology annotations
Aspect: molecular function
Evidence codes: IBA biological aspect of ancestor; IDA direct assay; IEA electronic annotation; IGI genetic interaction

Genes annotated directly (6):
- PA3331 (cytochrome P450): enables, IEA; IBA
- phzS (hypothetical protein): enables, IDA PMID:17012792; IBA; IEA
- PA0655 (2-nonaprenyl-3-methyl-6-methoxy-1,4-benzoquinol hydroxylase): enables, IGI with UniProtKB:P75728 PMID:11435415; IEA
- phhA (phenylalanine 4-monooxygenase): enables, IEA; IBA
- pqsH (2-heptyl-3-hydroxy-4(1H)-quinolone synthase): enables, IDA PMID:20662781; IBA
- PA2475 (cytochrome P450): enables, IEA; IBA

Genes annotated directly: enables, IBA (5):
- PA2097
- pvcC (paerucumarin biosynthesis protein PvcC)
- PA1538
- PA5393 (hypothetical protein)
- PA1208 (hypothetical protein)

Genes annotated directly: enables, IEA (5):
- PA3679 (hypothetical protein)
- PA2326 (hypothetical protein)
- PA2348 (hypothetical protein)
- PA4155 (hypothetical protein)
- PA5221 (2-octaprenyl-3-methyl-6-methoxy-1,4-benzoquinol hydroxylase)

Further genes annotated to more specific terms (26):
- PA4202 (hypothetical protein)
- PA2347 (hypothetical protein)
- PA1024
- hpaA (4-hydroxyphenylacetate 3-monooxygenase large subunit)
- PA3444
- bphO (heme oxygenase BphO)
- alkB2
- pobA (4-hydroxybenzoate 3-monooxygenase)
- PA0147 (oxidoreductase)
- PA2598 (hypothetical protein)
- PA2324 (hypothetical protein)
- PA2090 (hypothetical protein)
- PA4191 (iron/ascorbate oxidoreductase)
- PA2325 (hypothetical protein)
- PA0660 (hypothetical protein)
- pvdA (L-ornithine N5-oxygenase)
- PA2600 (hypothetical protein)
- PA0421 (hypothetical protein)
- alkB1
- PA3954 (hypothetical protein)
- pvdP (pyoverdine biosynthesis protein PvdP)
- pqsL
- pigA
- msuD
- PA2346 (hypothetical protein)
- ubiH (2-octaprenyl-6-methoxyphenyl hydroxylase)

GO term: monooxygenase activity
Catalysis of the incorporation of one atom of molecular oxygen (O2) into the substrate and the reduction of the other atom of O2 to water.
Identifier: GO:0004497
Parent terms: is a oxidoreductase activity
Child terms with annotated genes: 3-demethoxyubiquinol 3-hydroxylase activity (1); oxidoreductase activity, acting on single donors with incorporation of molecular oxygen, incorporation of one atom of oxygen (internal monooxygenases or internal mixed function oxidases) (6); oxidoreductase activity, acting on paired donors, with incorporation or reduction of molecular oxygen, NAD(P)H as one donor, and incorporation of one atom of oxygen (10); oxidoreductase activity, acting on paired donors, with incorporation or reduction of molecular oxygen, reduced flavin or flavoprotein as one donor, and incorporation of one atom of oxygen (13); oxidoreductase activity, acting on paired donors, with incorporation or reduction of molecular oxygen, reduced iron-sulfur protein as one donor, and incorporation of one atom of oxygen (2); oxidoreductase activity, acting on paired donors, with incorporation or reduction of molecular oxygen, reduced pteridine as one donor, and incorporation of one atom of oxygen (1); oxidoreductase activity, acting on paired donors, with incorporation or reduction of molecular oxygen, another compound as one donor, and incorporation of one atom of oxygen (1); ornithine N5-monooxygenase activity (1)
